Organism: Sus scrofa
Source: Gene Ontology annotations
Aspect: molecular function
Evidence codes: IEA electronic annotation

Genes annotated directly (1):
- AADAT (aminoadipate aminotransferase): enables, IEA

GO term: L-methionine:glyoxylate transaminase activity
Catalysis of the reaction: glyoxylate + L-methionine = 4-methylsulfanyl-2-oxobutanoate + glycine.
Identifier: GO:0050094
Synonyms: methionine-glyoxylate transaminase activity
Parent terms: is a L-methionine:oxo-acid transaminase activity
